Organism: Homo sapiens
Source: Harmonizome dataset DisGeNET Gene-Disease Associations
Set type: disease
Association: gene-disease associations curated from genetic association studies
Measurement: genetic association by data aggregation from genome-wide association and other genetic association studies

Genes (15):
SPARC, ANGPT1, IL6, PRM3, ENG, ALK, CDKN2A, CLTC, NOTCH3, TP53, TEK, PECAM1, FN1, NCAM1, CXCR4

Gene list: Extramedullary Plasmacytoma
Link: https://www.disgenet.org/browser/0/1/0/C0278619
